Term: syndromic microphthalmia
Species: Homo sapiens
Database: DISEASES (Jensen lab), knowledge channel; confidence from 1 to 5
Description: A microphthalmia that occurs as part of a syndrome that affects other organs and tissues in the body.
Identifier: DOID:0080636
Parent terms: is a microphthalmia
Child terms with annotated genes: syndromic microphthalmia 3 (1); linear skin defects with multiple congenital anomalies 1 (1); syndromic microphthalmia 2 (1)

Genes annotated directly (2):
- BCOR (BCL6 corepressor): confidence 5, MedlinePlus
- SOX2 (SRY-box transcription factor 2): confidence 5, MedlinePlus

Further genes annotated to more specific terms (1):
- HCCS (holocytochrome c synthase)
